# ripoptosome assembly

Organism: Macaca mulatta
Source: Gene Ontology annotations
Aspect: biological process
Evidence codes: IEA electronic annotation; ISS sequence or structural similarity

The aggregation, arrangement and bonding together of a set of components to form a ripoptosome, a protein complex whose formation can induce an extrinsic apoptotic signaling pathway or a necroptotic signaling pathway. The composition of this protein complex may depend on several factors including nature of the signal, cell type and more.

Genes annotated directly (1):
- RIPK1 (receptor interacting serine/threonine kinase 1): involved in, IEA; ISS

Identifier: GO:0097343
Parent terms: is a protein-containing complex assembly
Child terms with annotated genes: ripoptosome assembly involved in necroptotic process (1)
